Organism: Homo sapiens
Source: Human Reference Atlas ASCT+B tables
Organ: thymus
References: https://doi.org/10.1172/JCI7558.; https://doi.org/10.1126/science.aay3224; https://doi.org/10.3389/fimmu.2019.00447; https://doi.org/10.1038/s41467-021-21346-6

Gene markers (9):
- GIMAP7 (GTPase, IMAP family member 7)
- ABLIM1 (actin binding LIM protein 1)
- DENND2D (DENN domain containing 2D)
- RPL17 (ribosomal protein L17)
- ADD3 (adducin 3)
- CAMK4 (calcium/calmodulin dependent protein kinase IV)
- ARMH1 (armadillo like helical domain containing 1)
- SELL (selectin L)
- ID2 (inhibitor of DNA binding 2)

Protein markers (9):
- CD1a-
- CD27+
- CD3+
- CD38-
- CD4+
- CD45RA+/-
- CD45RO+
- CD69+
- CD8-

Cell type: CD4+ T single positive thymocyte, thymus
Located in: corticomedullary boundary of thymus; medulla of thymus
